Organism: Rattus norvegicus
Source: miEAA, GO Annotations indirect mature

microRNAs (1):
- rno-miR-133a-5p

microRNA set: regulation of cell junction assembly (GO:1901888)
